Disease: nuclear type mitochondrial complex I deficiency 26
Species: Xenopus tropicalis
Database: Alliance of Genome Resources disease annotations
Description: A nuclear type mitochondrial complex I deficiency that has material basis in homozygous or compound heterozygous mutation in the NDUFA9 gene on chromosome 12p13.32.
Identifier: DOID:0112086
Synonyms: MC1DN26
Parent terms: is a autosomal recessive disease; is a nuclear type mitochondrial complex I deficiency
Evidence codes: IEA electronic annotation

Associated genes (1):
- ndufa9 (NADH:ubiquinone oxidoreductase subunit A9): implicated via orthology, IEA based on NDUFA9 (Hsa)
